Transcription factor: YY1 (YY1 transcription factor) (part 9 of 9)
Species: Homo sapiens
Database: UniBind robust binding sites
Method: ChIP-seq peaks with a well-placed motif match, within 1000 bases of a transcription start site; from most of the collection's experiments

Genes with a site, most supported first, continued:
PDK1, ENSG00000225205, LINC01960, RN7SL65P, LINC01305, AC016751.1, HOXD13, HOXD12, HOXD9, ENSG00000226363, PPIAP67, LINC01116, LINC01117, ENSG00000279205, AC010680.2, CCDC141, AC093911.1, FRZB, ENSG00000286980, TFPI, COL3A1, AC006460.1, ENSG00000280083, MYO1B, MYO1B-AS1,
CAVIN2, ENSG00000233766, AC096647.1, ENSG00000235218, ANKRD44-IT1, HSPE1, SEPHS1P6, ENSG00000290905, ENSG00000237166, RNA5SP115, ENSG00000289698, SCYL2P1, ENSG00000226261, AC064836.2, CD28, AC016903.1, LOC105373845, PARD3B, snoZ196, MIR3130-2, MIR3130-1, ENSG00000237892, METTL21A, RPL9P14, LOC105373854,
CRYGC, ENSG00000228111, H3P9, CPS1, MIR4776-1, MIR4776-2, AC072062.1, LOC102724849, LINC00607, AC122136.1, AC093382.1, ENSG00000236478, LINC01963, RNA5SP120, ENSG00000233143, TNS1-AS1, RUFY4, GPBAR1, VIL1, CYP27A1, WNT10A, MIR375, MIR3131, MIR153-1, ENSG00000232789,
ENSG00000286143, ASIC4, INHA, SLC4A3, LOC105373888, ENSG00000231802, ENSG00000290000, MOGAT1, DOCK10, MIR4439, ENSG00000289265, MIR5702, LOC124900533, SLC19A3, AC009950.1, SP140, AC012507.3, AC009407.1, MIR4777, HIGD2AP1, ENSG00000275157, AC068134.2, CHRND, LOC101928881, AC013726.1,
TRPM8, ENSG00000279218, RAB17, RAB17-DT, ESPNL, KLHL30, ENSG00000279484, LINC01107, ENSG00000286307, HDAC4-AS2, OTOS, AC124861.1, AC124862.1, ENSG00000274977, KIF1A, CROCC2, UICLM, AC093585.1, ENSG00000235861, ENSG00000235351, NEU4, ENSG00000235151, ENSG00000289556, SLC52A3, SIRPG,
ENSG00000234282, OXT, HSPA12B, ENSG00000274949, AL133396.2, RASSF2, AL121890.5, AL121757.2, ENSG00000233578, GPCPD1, FERMT1, ENSG00000182621, AL354824.1, AL023913.1, ENSG00000224961, AL158042.1, AL050320.1, SNRPB2, AL034428.1, SNORD17, ENSG00000218902, AL160411.1, SLC24A3, AL136090.1, ENSG00000287430,
NAA20, RN7SL690P, INSM1, KIZ, ENSG00000278041, ENSG00000289431, ENSG00000279082, LINC01726, SLC25A6P1, LOC105372564, CD93, CST12P, SYNDIG1, RNA5SP528, ENSG00000236121, LINC00028, HM13, RNU6-384P, AL110115.2, ABALON, RNA5SP481, HCK, NOL4L-AS1, BPIFB2, TP53INP2,
AL356652.1, MMP24, TLDC2, RBL1, AL136172.1, NNAT, AL391095.1, AL391095.3, ARHGAP40, RN7SL116P, ENSG00000229976, RNU2-52P, EMILIN3, ENSG00000277611, GTSF1L, RN7SL443P, GDAP1L1, FITM2, ENSG00000132832, RIMS4, TOMM34, KCNS1, SLPI, AL021578.1, SDC4,
SPINT3, ENSG00000168630, RPL13P2, CD40, AL133520.1, SLC2A10, ENSG00000234967, ENSG00000287335, PTGIS, RN7SL197P, SPATA2, KCNG1, LINC01429, BCAS1, ENSG00000280387, AL109806.2, LOC105372686, PCK1, AL035541.1, ZBP1, STX16-NPEPL1, ENSG00000276722, ENSG00000276859, SYCP2, ENSG00000228340,
AL365229.1, CDH4-AS1, MTG2, ENSG00000289537, AL499627.2, ENSG00000273812, ENSG00000289634, ENSG00000277496, NTSR1, ENSG00000223669, LINC00659, COL9A3, ENSG00000125514, LINC01056, AL096828.6, AL096828.1, BIRC7, COL20A1, KCNQ2, AL121829.2, TNFRSF6B, AL121845.4, ENSG00000273047, MIR6813, AP003900.1,
ENSG00000277572, RBM11, AP001172.2, ENSG00000244676, ENSG00000233236, RNU4-45P, MIR155HG, MIR155, AP001596.1, ADAMTS5, LINC00161, ENSG00000232118, KRTAP20-1, KRTAP21-3, ENSG00000227840, RNA5SP490, OLIG2, ENSG00000223799, IL10RB, ENSG00000230212, RPL3P1, AP000696.2, ENSG00000235701, ENSG00000276873, ENSG00000227406,
PCP4, DSCAM, AP001610.3, RIPK4, ENSG00000289513, ENSG00000289322, UMODL1, RNA5SP492, TFF3, AP001625.1, LINC01671, PDE9A, AP001628.2, U2AF1, ENSG00000286549, ENSG00000237864, TMEM97P1, ENSG00000226543, RNU6-859P, AP001062.3, TRPM2, AP001063.1, LRRC3, LRRC3-DT, TSPEAR-AS1,
KRTAP10-6, KRTAP10-8, KRTAP10-9, ITGB2-AS1, AL844908.2, BX322557.2, MTCO1P3, BX322559.1, COL6A1, COL6A2, ENSG00000227438, ENSG00000289511, ENSG00000240122, AP000547.3, TPTEP1, ENSG00000253691, GAB4, TMEM121B, LINC01664, ENSG00000203416, CECR2, MIR3198-1, ENSG00000270393, FAM246C, TBX1,
RTL10, MIR3618, MIR1306, LINC00896, ENSG00000290981, ENSG00000284130, HIC2, MIR130B, RNA5SP493, ENSG00000289564, PRAMENP, IGLVI-70, IGLV4-69, ENSG00000227710, IGLV11-55, IGLV9-49, IGLV7-43, IGLVI-42, IGLV1-40, IGLV1-36, ENSG00000253920, ENSG00000237127, ENSG00000253234, IGLJ5, GNAZ,
ENSG00000215478, ENSG00000248409, LOC124900476, ENSG00000224277, C22orf15, MMP11, DERL3, RN7SL268P, AP000355.1, ENSG00000224806, Z99916.1, AL008721.2, MYO18B, MIR548J, MIAT, ENSG00000278404, ENSG00000231369, LINC02554, PITPNB, TTC28-AS1, ENSG00000277460, MIR3199-1, MIR3199-2, Z93930.3, AL021393.1,
RASL10A, AC002059.1, LIF-AS1, ENSG00000279699, ENSG00000248751, SEC14L2, ENSG00000249590, SEC14L6, ENSG00000225774, TCN2, SLC35E4, ENSG00000237977, MORC2-AS1, ENSG00000275307, ENSG00000276965, PLA2G3, RNU6-1128P, PIK3IP1, ENSG00000228839, AL096701.3, ENSG00000285404, SLC5A1, C22orf42, AL008723.1, ENSG00000232218,
TIMP3, LARGE1, LARGE1-AS1, MIR6069, HMOX1, APOL6, PVALB, Z82185.1, CSF2RB, CYTH4, CARD10, LGALS2, MIR659, SOX10, MAFF, ENSG00000228620, ENSG00000286144, KCNJ4, AL021707.3, AL021707.5, AL022318.1, APOBEC3F, LOC107985563, MGAT3-AS1, ENTHD1,
TOB2, ENSG00000289841, MIR33A, SHISA8, MIR378I, PHETA2, CYP2D6, NFAM1, MCAT, ENSG00000180150, EFCAB6, EFCAB6-DT, ENSG00000224856, AL008718.2, ENSG00000235347, ENSG00000231711, PPARA, PKDREJ, GRAMD4, ENSG00000288540, LOC124905143, ENSG00000229409, AL671710.1, MOV10L1, AL022328.1,
MIOX, U62317.2, KLHDC7B, CHKB-CPT1B, ENSG00000251322, CHL1, ENSG00000224318, LINC01266, AC018814.1, CNTN4, ENSG00000288831, EGOT, ENSG00000275981, AC026202.2, ENSG00000236152, SSUH2, OXTR, RAD18, SRGAP3, SRGAP3-AS4, IL17RC, ENSG00000288550, PRRT3, LINC00852, ATP2B2,
ATG7, TIMP4, WNT7A, VN1R20P, SLC6A6, AC090952.2, RFTN1, LINC00690, AC010139.1, AC091493.1, AC090644.1, C11orf98P3, ENSG00000272554, RARB, ENSG00000229421, ENSG00000223968, ENSG00000283563, TGFBR2, KLHL25P1, ENSG00000223965, TRIM71, SUSD5, LINC01811, ITGA9, DLEC1,
SCN10A, GORASP1, TTC21A, MIR6822, ENSG00000284669, LOC105377035, AC092053.6, ENSG00000230757, MYRIP, LOC105377043, RPL36P20, CCDC13-AS1, CCDC13, ZNF662, GASK1A, RNU6-367P, LINC01988, ZNF445, CDCP1, ENSG00000224094, ENSG00000232455, CCR9, ENSG00000236930, ENSG00000226933, CCR3,
ENSG00000288724, LRRC2-AS1, PTH1R, SNORD13P3, ENSG00000280173, MIR1226, COL7A1, USP19, ENSG00000270441, RNF123, MST1, UBA7, ENSG00000207922, HYAL1, ENSG00000235058, AC096920.1, GRM2, IQCF3, ENSG00000280003, ENSG00000242797, TNNC1, ENSG00000252787, ENSG00000280904, ITIH1, ITIH3,
MUSTN1, ENSG00000240708, ERC2-IT1, SPATA12, ARF4, ENSG00000272146, DNASE1L3, AC119424.1, CFAP20DC-AS1, CFAP20DC, AC138057.1, CEP15, PTPRG-AS1, PRICKLE2-AS3, SAMMSON, HMGB1P36, LINC00877, LOC124909396, PDZRN3-AS1, LINC00960, AC133040.1, HNRNPA3P8, LINC02008, VGLL3, EPHA3,
ARL6, AC026100.1, LOC105373999, GPR15, ENSG00000285635, TMEM30CP, ADGRG7, RPL32P7, RDUR, ENSG00000241754, ENSG00000244652, AC079382.2, ENSG00000242759, MYH15, DPPA2, LINC01205, ENSG00000230618, AC117430.1, PLCXD2, ENSG00000240766, BTLA, CCDC80, CFAP44, ENSG00000239280, DRD3,
AC093010.2, ZBTB20-AS5, LSAMP-AS1, PLA1A, CFAP91, ENSG00000285585, STXBP5L, AC072026.2, RNU4-62P, RN7SL172P, ENSG00000275348, KPNA1, LOC107984000, PARP9, DTX3L, EIF4BP8, MIR7110, MYLK, MIR6083, MUC13, MIR5092, ENSG00000229048, ALG1L1P, ALDH1L1, ALDH1L1-AS2,
CFAP100, CFAP100-DT, UROC1, CHST13, TXNRD3, ENSG00000243016, LINC02016, MIR6825, AC117480.1, EEFSEC, ENSG00000239405, RN7SL698P, AC112484.1, RAB43, H1-8, ENSG00000249846, COL6A5, PIK3R4, BCL2L12P1, RPL7P16, ENSG00000251011, TF, RAB6B, C3orf36, ENSG00000240006,
ENSG00000214289, AMOTL2, AC096992.2, SOX14, AC007159.1, CLSTN2, RPL23AP41, ENSG00000249540, ENSG00000288585, LOC105374134, PLS1, RNU7-47P, AC018450.1, ENSG00000244493, ENSG00000248374, SLC9A9, PLSCR4, PLSCR2, ENSG00000240216, EEF1A1P45, LINC01998, ENSG00000244541, ENSG00000289086, ENSG00000244668, ENSG00000289315,
ENSG00000238755, LOC105374171, MME, KCNAB1, ENSG00000241879, RNA5SP146, VEPH1, MLF1, MLF1-DT, LXN, SLITRK3, RPL21P43, ENSG00000241383, KRT18P43, KMT5AP3, CLDN11, ENSG00000285218, ENSG00000234717, ENSG00000287899, TNFSF10, LINC02068, NCEH1, AC108667.2, ENSG00000237645, LINC00501,
LINC01014, ENSG00000275163, PEX5L, CCDC39-AS1, CCDC39, SOX2, AC084211.1, ENSG00000244199, AC083801.2, LAMP3, KLHL6, HTR3D, RPS3P3, ECE2, THPO, ENSG00000289500, EHHADH-AS1, MIR548AQ, DGKG, AHSG, ENSG00000197099, RNU6-1105P, GPS2P2, LINC02043, ENSG00000289971,
ENSG00000288794, UTS2B, FGF12, PLAAT1, AC080129.1, LINC02048, ENSG00000271483, AC046143.2, LINC01972, MIR3137, XXYLT1-AS2, RN7SL36P, ENSG00000224614, RNU7-18P, SLC51A, ENSG00000225770, NRROS, ENSG00000288990, ENSG00000289828, AC128709.1, LOC105374308, AC128709.3, ENSG00000250238, AC092574.2, TMEM271,
PDE6B, PCGF3-AS2, ENSG00000289983, CPLX1, RNF212, AC092535.4, AC078852.2, AL645924.1, NOP14, GRK4, MSANTD1, HGFAC, STK32B, EVC2, ENSG00000287786, JAKMIP1, C4orf50, JAKMIP1-DT, AC113615.1, WFS1, ENSG00000284847, S100P, ENSG00000279859, AC104825.1, RNA5SP152,
ENSG00000251186, LOC105369250, LOC100129344, LINC02498, AC108037.1, ENSG00000246095, ATP5MGP3, LINC02473, SLC34A2, AC133961.1, TBC1D19, LOC124900179, ENSG00000248340, IGBP1P5, ENSG00000288940, PCDH7, ENSG00000286596, ENSG00000286212, AC016687.2, LOC101928622, DTHD1, ENSG00000261761, TBC1D1, LINC01259, ENSG00000251635,
TLR1, ENSG00000180610, AC095057.4, NSUN7, ENSG00000287182, BEND4, ENSG00000285454, LOC105374428, GABRA4, RPL21P52, ENSG00000242262, SLC10A4, ZAR1, SPATA18, LOC100419861, ERVMER34-1, LNX1-AS1, LNX1-AS2, LOC100506444, AC111194.1, MRPL22P1, HOPX, IGFBP7, IGFBP7-AS1, AC111197.1,
LINC02380, LINC02619, ENSG00000288567, ENSG00000285711, TMPRSS11F, UGT2A3, UGT2B26P, UGT2A3P7, SLC4A4, NPFFR2, AFP, CXCL8, AC110760.1, AC107072.1, RPL7P17, RNU6-1187P, GK2, RPSAP39, PRKG2-AS1, ENSG00000270842, AC104063.1, ENSG00000249755, ATOH1, ENSG00000241103, UNC5C,
ENSG00000271474, AC034154.1, RNU7-149P, MANBA, CISD2, ENSG00000250651, NPNT, GIMD1, DKK2, LEF1-AS1, ENSG00000250485, AC004067.1, CFI, ENSG00000285330, ENSG00000288685, LINC02945, AC106864.1, TRAM1L1, ARLN, RNU6-948P, SMIM43, PP12613, TRPC3, AC096711.2, PCDH10,
PCDH10-DT, LOC107986237, AC093766.1, LOC100421868, MGAT4D, ENSG00000280262, ENSG00000248621, INPP4B, AC097658.3, ENSG00000249741, HHIP, HHIP-AS1, AC104791.1, ENSG00000279481, RNU7-194P, SNORD73B, TMEM154, ARFIP1, TIGD4, TLR2, RNF175, SFRP2, FGG, GUCY1B1, ENSG00000250622,
GASK1B-AS1, GASK1B, TMEM144, TRIM61, LINC01179, DDX60, ENSG00000229204, LOC124900810, MIR6082, ENSG00000290017, ENSG00000288776, GPM6A, MARK2P4, ENSG00000289520, AC108169.1, AC079766.1, TRAPPC11, RWDD4, LOC124900589, MIR3945HG, MIR3945, ENSG00000289197, ENSG00000279460, LINC02436, PDLIM3,
RPSAP70, KLKB1, F11, ENSG00000213332, LINC02492, TRIML2, FAUP3, AC122138.1, RNA5SP174, SPICP4, SLC9A3, ENSG00000250385, TPPP, ENSG00000289088, AC116351.2, LINC01511, LOC124901165, AC126768.3, AC094105.1, IRX1, LINC02123, MTRR, FASTKD3, ENSG00000279075, ENSG00000248537,
ENSG00000279698, ENSG00000280017, ENSG00000279450, ENSG00000251196, ENSG00000250576, LINC01194, LOC105374655, LOC100420683, ENSG00000251112, NENFP3, UQCRBP3, LOC391741, ENSG00000243538, LOC646012, H3P20, LINC02223, CDH18, GUSBP1, AC022140.1, ENSG00000253940, CDH6, ADAMTS12, RXFP3, OSMR, ENSG00000249740,
LINC02104, PLCXD3, GHR, PRELID3BP5, HCN1, AC008808.2, FST, ENSG00000249069, ENSG00000287367, LOC124900976, AC112198.3, RNU6-299P, LOC105378998, RNF180, ADAMTS6, ENSG00000248846, LINC02997, ENSG00000248884, AC010280.1, ENSG00000213830, GTF2H2C, ZNF366, LOC340090, ENSG00000288883, GCNT4,
ANKDD1B, SV2C, ENSG00000248127, ENSG00000254893, RN7SL208P, SNORA47, AC108482.1, AC108482.2, AP3B1, BHMT, ENSG00000213755, CMYA5, ENSG00000251050, THBS4, ANKRD34B, CKMT2, AC026726.1, XRCC4, TMEM167A, VCAN, VCAN-AS1, MEF2C-AS2, ENSG00000289008, MEF2C-AS1, MIR2277,
MCTP1, ARSK, SKIC3, GPR150, ERAP2, ENSG00000251513, LIX1, ENSG00000249761, ENSG00000199786, SLCO4C1, LOC105379104, NUDT12, LOC105379109, ENSG00000272523, ENSG00000289260, RPS3AP21, EPB41L4A-AS3, SRP19, ZRSR2P1, KCNN2, AC008494.2, TICAM2, ENSG00000249249, LVRN, ARL14EPL,
AC034236.3, SNCAIP, ANCV1RP, ENSG00000249916, LINC02201, AC113398.2, GRAMD2B, ENSG00000279118, RNU6-752P, SLC27A6, ADAMTS19, ENSG00000290020, TH2LCRR, ENSG00000230612, AC010307.3, ENSG00000280104, AC005355.1, EPIST, AC008406.1, AC034206.1, VTRNA2-1, Vault-3, CTB-1I21.1, RNU6-1148P, GFRA3,
KDM3B, SNORD63, RNA5SP194, SLC23A1, RNU5B-4P, ECSCR, ENSG00000279686, PSD2, ENSG00000250692, CD14, WDR55, ENSG00000250515, PCDHA1, PCDHA3, AC005609.5, PCDHA9, PCDHA10, PCDHA12, ENSG00000278915, PCDHB16, ENSG00000279068, PCDHB15, AC005618.1, PCDHGA1, PCDHGA6,
PCDHGA9, PCDHGB6, PCDHGA11, PCDHGA12, RN7SL68P, PCDHGC4, AC005740.4, ENSG00000236714, ENSG00000249881, HMHB1, AC008652.1, JAKMIP2, SPINK13, AFAP1L1, PCYOX1L, ENSG00000253618, IL17B, TIGD6, ENSG00000241907, ARSI, ENSG00000286331, NDST1, ENSG00000253852, GPX3, PDGFRL2P,
LOC105378231, SPARC, MIR1303, RPL21P57, SGCD, TIMD4, RNU6-390P, C5orf52, ENSG00000253798, ENSG00000290601, ENSG00000253422, LINC02227, LINC02202, IL12B, ENSG00000249738, MIR3142HG, LINC02159, MRPL57P6, ENSG00000229119, AC008601.1, RARS1, ENSG00000254042, LOC124901131, ENSG00000253269, LOC100128059,
KCNMB1, KCNIP1-OT1, GABRP, LOC124900201, ENSG00000270243, AC008429.3, SNORA74B, ENSG00000253428, LINC01484, C5orf47, AC011333.1, CEP192P1, AC139493.2, SIMC1, ENSG00000248996, PROP1, N4BP3, AACSP1, ZNF454, ADAMTS2, ENSG00000290043, GFPT2, FOXO1B, OR2V1, AC008443.4,
SNORD96A, ENSG00000285578, DUSP22, ENSG00000287265, IRF4, AL512308.1, AL357054.4, LINC01622, AL359852.2, MYLK4, MIR4645, ENSG00000230438, AL445309.1, PXDC1, ENSG00000270504, TGILR, ENSG00000216657, FAM217A, TEX56P, NRN1, F13A1, LY86, AL136361.1, LOC105374901, AL158817.1,
RPS3P4, ENSG00000230570, SNRNP48, BMP6, ENSG00000217746, ENSG00000219294, ENSG00000276019, ENSG00000183674, ENSG00000229401, GCNT2, AL022724.3, LOC100130357, AL008729.2, MRPL35P1, AL353152.2, LINC01108, AL080313.1, LOC105374943, RNU6-522P, DTNBP1, STMND1, CAP2, ENSG00000289097, RNF144B, ENSG00000287483,
AL031767.1, KAAG1, RIPOR2, LOC105374981, AL160400.1, AL133268.3, ENSG00000224447, HFE, RPS10P1, H2AC9P, H3C8, BTN2A2, BTN2A3P, BTN1A1, HMGN4, GUSBP2, ENSG00000287966, VN1R13P, PRSS16, ZNF391, CD83P1, AL009179.3, H2BC13, ENSG00000217862, H4C12,
OR2W6P, ENSG00000226314, ENSG00000176933, ENSG00000273712, ENSG00000289467, ENSG00000231162, ENSG00000287279, ZNF311, ENSG00000229281, HLA-F-AS1, ENSG00000227758, ENSG00000273340, ENSG00000176998, HLA-V, TRIM15, HLA-L, ENSG00000236405, LINC02569, DHX16, RN7SL353P, LINC00243, DDR1, ENSG00000275906, MUC22, POLR2LP1,
AL662844.3, HCP5, TNF, LTB, NCR3, ENSG00000291302, ENSG00000263020, ENSG00000289637, ENSG00000285565, CFB, TNXB, NOTCH4, ENSG00000196301, HLA-DOB, PSMB8-AS1, PSMB8, HLA-DOA, HLA-DPA1, RPL32P1, COL11A2, LINC00336, IP6K3, PACSIN1, RPS10P13, SNRPC,
MIR7111, MIR5690, ENSG00000288747, CLPSL1, BNIP5, ETV7, CPNE5, FGD2, ENSG00000286672, AL353597.1, SAYSD1, ADCY10P1, AL031778.1, TREML2, ENSG00000274256, ATP6V0CP3, PEX39, PTCRA, PTK7, ENSG00000245261, CRIP3, RSPH9, AL136131.2, LINC01512, ENSG00000231881,
ENSG00000183239, MIR4647, NFKBIE, TMEM151B, ENSG00000261080, PLA2G7, RN7SKP116, PTCHD4, AL353138.1, PRR11P1, C6orf141, LOC100505985, PKHD1, IL17A, MCM3, SREK1IP1P2, SACK1B, ENSG00000231441, ENSG00000216687, KHDRBS2, ENSG00000218617, ENSG00000218274, AL135905.1, AL606923.2, LOC127898563,
COL19A1, ENSG00000237643, RIMS1, RPS6P8, RPL26P20, AL591030.1, LCAL1, ENSG00000231533, AL132875.3, ELOVL4, LOC124901351, PRSS35, SNAP91, RIPPLY2, AL139232.1, CYB5R4, MRAP2, PKMP3, GJB7, SRSF12, ENSG00000220871, ENSG00000289501, FAXC, RPS3P5, MCHR2,
MCHR2-AS1, RNU6-527P, RNU6-117P, LINC02532, RNU6-1299P, RPL23AP50, Z95118.2, RPL7P28, DDO, SLC22A16, RNU6-957P, ENSG00000229276, RFPL4B, AL357514.1, LOC124901497, LINC02541, ENSG00000289925, HS3ST5, CALHM6, ENSG00000219784, LOC100129422, ENSG00000213133, ENSG00000287413, ENSG00000290029, AL596188.1,
LOC124901407, PDE7B, SLC35D3, IL20RA, LINC02539, NHSL1, TXLNB, LINC02941, ENSG00000217495, PEX3, ADAT2, LOC100131041, ENSG00000288836, AL138916.2, LUADT1, SAMD5, ENSG00000219487, LOC124901426, ENSG00000219553, KATNA1, RAET1E, ENSG00000216906, RAET1L, ENSG00000218996, AL356311.1,
LINC02840, MTRF1L, ENSG00000275419, SNORD28B, ENSG00000220347, SNX9-AS1, SYTL3, OSTCP1, ENSG00000226032, RPL21P69, RNU4ATAC18P, ENSG00000287656, AL109933.1, AL109933.5, AGPAT4, C6orf118, ENSG00000112541, LOC101929297, ENSG00000280850, PRR18, LOC107986669, MIR3939, AL121935.1, AL356123.1, AL611929.1,
AL606970.5, AL606970.1, ENSG00000223485, AL135910.1, AL354892.2, ERMARD, DYNLT2, AL603783.1, ENSG00000227508, AC188617.2, MIR339, AC073957.2, AC091729.2, AC074389.3, MIR4648, CARD11, AC072054.1, AP5Z1, PAPOLB, MMD2, RNF216-IT1, LOC107986763, RPL23AP51, ENSG00000233264, AC006042.1,
AC004936.1, ENSG00000236414, ENSG00000283117, AC004160.1, LOC100131425, LOC105375170, ENSG00000236318, LOC101927769, ITGB8-AS1, DNAH11, IL6, STK31, NPY, AC005165.3, ENSG00000290106, HOXA1, HOXA2, HOXA9, HOXA10-AS, MIR196B, ENSG00000276496, ENSG00000278020, ENSG00000286478, CPVL-AS1, WIPF3,
PLEKHA8, AC007036.1, AC004691.1, AQP1, PDE1C, AC007350.1, TBX20, ENSG00000289335, LINC03013, AOAH-IT1, GPR141, ENSG00000290149, CDCA3P1, TRGVB, ENSG00000225992, TRGV2, TRGV1, POU6F2-AS1, AC005160.1, AC005537.1, LOC124901619, LUARIS, AC017116.1, MIR6838, MIR4657,
MYO1G, RAMP3, ENSG00000290107, SEPTIN7P2, ENSG00000291208, IGFBP1, IGFBP3, C7orf57, VWC2, DDC-AS1, AC005999.2, ENSG00000213673, EGFR-AS1, LOC100129276, ENSG00000223475, SUMF2, ENSG00000227491, ENSG00000227910, ENSG00000287588, ENSG00000237026, ENSG00000289108, ENSG00000226767, LINC03129, TPST1, ENSG00000177418,
MTATP6P21, MTCO3P41, TYW1B, PMS2P7, STAG3L3, NSUN5, MLXIPL, ENSG00000242073, POM121C, ENSG00000230882, ENSG00000290729, UPK3B, MAGI2, MAGI2-AS3, SEMA3C, AC005008.2, ENSG00000233491, SEMA3E, CROT, TP53TG1, ENSG00000273623, ENSG00000276185, ABCB4, DPY19L2P4, CFAP69,
ENSG00000289836, LINC02932, MTERF1, LOC112267986, AC000065.2, HEPACAM2, TFPI2, ENSG00000234695, ENSG00000231170, MIR591, NPTX2, ENSG00000288889, RNF14P3, SMURF1, ZBED8L, ZSCAN25, CYP3A5, MIR4658, PVRIG, AC092849.2, ENSG00000225807, SAP25, MUC12, RN7SKP54, TRIM56,
SERPINE1, AP1S1, AZGP1P2, AC005086.2, POLR2J, LRRC17, EFCAB10, LOC105375440, RNA5SP236, ENSG00000243193, SLC26A4, ENSG00000233705, LOC124901861, PNPLA8, LSMEM1, PPP1R3A, FOXP2, LINC01393, AC006159.1, MET, AC106873.1, WNT2, ASZ1, CFTR-AS1, METTL2B,
OPN1SW, FLNC, ENSG00000241573, RNY1P11, AC084864.1, KLHDC10, LINC03008, CPA4, CPA5, ENSG00000277269, MIR29A, EEF1B2P6, LOC101928782, PLXNA4, CHCHD3, RNU6-92P, AKR1B15, ENSG00000230101, AGBL3, AC015987.1, ENSG00000223721, ATP6V0A4, TMEM213, RNU6-797P, AC004918.4,
TAS2R3, TRBV2, TRBV5-1, TRBV12-2, TRBV5-5, TRBV6-8, TRBV5-7, TRBV7-9, TRBV12-5, TRBV14, TRBVA, ENSG00000244273, PRSS1, ENSG00000290099, TRBV30, ENSG00000289938, KEL, TAS2R39, TMEM139, FAM131B, RN7SL456P, AC006974.1, ENSG00000286171, AC073140.2, RNY3,
ZNF746, ENSG00000284048, ZNF775-AS1, LINC00996, GIMAP4, GIMAP6, GIMAP5, TMEM176A, WDR86, WDR86-AS1, MIR3907, RN7SL76P, LINC01003, XRCC2, ENSG00000228806, ENSG00000274637, ENSG00000217825, AC008060.4, AC006003.1, ENSG00000233038, AC004908.3, AF067845.5, DLGAP2, AC245519.2, DEFA4,
FAM66B, PRAG1, RN7SL178P, ENSG00000289622, LOC105379230, AC079200.1, LOC100420053, PRSS51, C8orf74, MIR1322, AF131215.4, GATA4, DEFB135, ENSG00000284610, ENSG00000290829, RNU6-842P, ENSG00000253257, C8orf48, FGF20, SLC7A2, ENSG00000271654, AC025062.3, LOC124900256, CSGALNACT1-AS1, LZTS1,
AC018541.1, GFRA2, DOK2, AC105206.1, ENSG00000253125, AC105046.2, PEBP4-AS1, TNFRSF10C, LOXL2-AS1, LOC105379327, RNU4-71P, ENSG00000254002, AF106564.1, CDCA2, EBF2, AC011726.3, ADRA1A, SCARA3, NUGGC, AC108449.2, ENSG00000288735, LOC105379350, LOC101929470, ENSG00000254013, MBOAT4,
RNF122, MRPS7P1, AC137579.2, ADGRA2, BRF2, AC084024.3, AC016813.1, HTRA4, AC007991.3, AC009630.2, ENSG00000289921, PLAT, CHRNA6, ENSG00000276685, AC024451.4, ENSG00000233858, AC064807.2, AC064807.3, ENSG00000253924, OPRK1, ENSG00000254274, LOC105375844, ENSG00000236814, SDR16C5, ENSG00000287301,
RNU4-50P, AC113143.3, AC022182.1, AC091173.1, ENSG00000254119, NKAIN3, LOC105375875, LINC01414, MIR124-2, BHLHE22, BHLHE22-AS1, PPIAP86, CRH, SNORD87, PREX2, LINC01603, SLCO5A1, SLCO5A1-AS1, ENSG00000253173, LINC03020, KCNB2, ENSG00000253564, LY96, MIR5681A, MIR5681B,
AC011632.1, LINC01111, AC062004.1, AC009686.1, TPD52, RN7SL41P, AC022778.1, ENSG00000237264, ENSG00000253374, FABP12, RALYL, ENSG00000203413, PSKH2, ENSG00000275103, ENSG00000253394, RNA5SP273, ENSG00000254182, C8orf88, RAD54B, MIR3150BHG, MIR3150A, MIR3150B, ENSG00000253105, ERICH5, KCNS2,
ENSG00000253415, MIR4471, AP003472.2, ENSG00000253666, GAPDHP62, SLEAR, AP001208.1, LOC124902079, MIR5680, RRM2B, ENSG00000246263, BAALC, ENSG00000236939, DCSTAMP, ANGPT1, LOC101927413, LINC01608, ENSG00000253434, SLC30A8, HAS2-AS1, HAS2, LOC124902013, LOC124902101, AC090193.1, LOC101927588,
RNU6-756P, LOC105375747, LINC00861, AC104370.1, LINC02912, AC100822.1, ENSG00000289316, LOC124900268, LOC101927822, RPL23AP56, AC107375.1, ENSG00000253266, ENSG00000289338, SLURP1, SLURP2, LY6D, LY6S-AS1, GPIHBP1, AC067930.3, AC067930.1, SPATC1, ENSG00000204791, WDR97, AC233992.1, MIR6848,
CATSPERQ, ENSG00000271698, MIR939, FOXH1, DDX11L5, RN7SL592P, VLDLR, VLDLR-AS1, LINC01231, GLIS3, ENSG00000228322, SPATA6L, ENSG00000234534, PDCD1LG2, AL513412.1, PTPRD-AS1, IMP3P1, LURAP1L, LURAP1L-AS1, ENSG00000289969, CCDC171, PSMC3P1, RRAGA, ENSG00000231909, HACD4,
IFNW1, IFNA14, IFNA6, IFNA2, CDKN2B, LOC105375992, IFNK, TMEM215, PRSS3, ENSG00000229207, ENSG00000232983, CNTFR, AL355377.4, RUSC2, CA9, SPAAR, ENSG00000215283, ENSG00000288571, ENSG00000250850, ENSG00000125385, ENSG00000236156, ENSG00000233111, TRMT10B, IGFBPL1, ENSG00000291061,
LOC124906869, ENSG00000184523, AL512625.2, ENSG00000234042, ENSG00000232815, FRG1JP, AL354794.1, ENTREP1, CFAP95, CFAP95-DT, MAMDC2, KLF9, TRPM3, ABHD17B, C9orf85, AL135924.2, ALDH1A1, ANXA1, RORB, FOXB2, GNA14-AS1, LNCARSR, RPS2P34, FRMD3, RNU4-15P,
AL353743.2, KIF27P2, AL161447.2, LOC124900285, ENSG00000288903, AL353752.2, LINC02843, PCNPP2, AL772202.1, MIR3153, LOC124902324, LINC01508, AL355607.1, SNORA84, MIR3651, AL157827.2, ENSG00000204352, ENSG00000290685, MIR548AU, LOC101928014, LINC02603, ENSG00000282886, AL807757.2, AL161729.2, LOC112268039,
HSD17B3, ENSG00000228957, COL15A1, ENSG00000270412, LOC105376174, ENSG00000230161, PLPPR1, TMEM246-AS1, PPP3R2, ENSG00000270332, NIPSNAP3B, AL359182.1, RPS15AP27, SVEP1, ENSG00000232896, DNAJC25, DNAJC25-GNG10, ENSG00000259953, ENSG00000227482, AMBP, AKNA, AL138895.1, TMEM268, TNFSF15, ENSG00000226604,
ENSG00000270917, GGTA1, MIR4478, AL359636.1, ENSG00000229115, LOC613206, NR5A1, ENSG00000236643, RABEPK, RN7SL30P, ENSG00000227068, ENSG00000214761, LOC101929116, AL356309.1, ZBTB43, AL450263.1, SH2D3C, AK1, LOC124902280, LCN2, GLE1, PHYHD1, AL158151.4, ENSG00000179082, ENSG00000236146,
ENSG00000226355, AL353803.4, AL391056.2, PRRX2, QRFP, NUP214, AL160271.2, SETX, SNORD36B, SNORD24, DBH-AS1, MIR4669, ENSG00000232355, LOC105376314, LINC01502, CCDC187, GPSM1, MIR4673, MIR126, SNORA17A, SNORA17B, ENSG00000281808, ENSG00000274356, LCN10, LCN6,
MIR6722, TMEM141, ENSG00000272896, CCDC183, LCN12, PTGDS, ENSG00000284341, RNF208, CYSRT1, SLC34A3, MIR7114, CACNA1B, MT-TV, MT-RNR2, MT-CO2, MT-TS1, MT-TD, ENSG00000185960, ENSG00000225661, CRLF2, IL3RA, ENSG00000289620, ENSG00000228550, ENSG00000282840, MRPL35P4,
FAM9C, ENSG00000289959, ENSG00000233357, PIR, MAP3K15, MAP7D2, CNKSR2, LOC124905258, ENSG00000289084, ENSG00000233243, CFAP47, ENSG00000235510, FTH1P29, PRRG1, ENSG00000250349, LOC124905176, ENSG00000289068, ENSG00000270759, ENSG00000214045, RNU7-164P, RNA5SP502, MAOA, ENSG00000270069, ENSG00000270499, ENSG00000213997,
RP2, RGN, RNU6-1189P, ENSG00000188459, RPL7P57, SSX3, ENSG00000225055, ENSG00000235350, ERAS, PCSK1N, ENSG00000279155, CCDC120, DGKK, SHROOM4, AL158055.1, AC233976.1, TSPYL2, MAGED2, PFKFB1, PAGE2B, KLF8, ENSG00000230039, VSIG4, RNU6-394P, AR,
LOC107985688, GJB1, INGX, CXCR3, NHSL2, RTL5, NAP1L6P, ENSG00000273974, ENSG00000275254, ENSG00000275625, NEXMIF, MIR325HG, FGF16, CYSLTR1, P2RY10, GPR174, ITM2A, LOC124905233, ENSG00000270745, PCDH19, SYTL4, TRMT2B, ARMCX4, ARMCX3, ENSG00000228275,
AC234775.3, AL035427.1, AL035427.2, TCEAL7, TMSB15B, ENSG00000231728, ENSG00000288597, H2BW2, IL1RAPL2, PWWP3B, RNF128, TBC1D8B, ENSG00000213569, FRMPD3, LOC101928335, IRS4, ENSG00000237863, KCNE5, TMEM164, ENSG00000220541, HTR2C, LUZP4, PLS3-AS1, ENSG00000279587, RBBP8P1,
MIR766, C1GALT1C1, GLUD2, ENSG00000213498, TENM1, ENSG00000232599, LOC101928495, APLN, SASH3, ENSG00000235189, BCORL1, RAB33A, ENSG00000225046, ENSG00000241418, USP26, GPC4, ENSG00000232068, PHF6, ENSG00000235813, MOSPD1, RTL8C, ENSG00000228372, SAGE1, CT45A10, LINC02931,
FGF13, MAGEC3, AFF2, AC002368.1, EOLA1, ENSG00000241489, EOLA1-DT, MAGEA8, ENSG00000230899, MAMLD1, PRRG3, MAGEA10, ENSG00000231937, LOC100533997, GABRQ, ENSG00000224963, PNCK, SLC6A8, ENSG00000232725, PDZD4, AVPR2, RENBP, MIR3202-1, MIR3202-2, TKTL1,
TEX28, AC245140.1, FAM50A, RN7SL697P, ENSG00000229237, EEF1A1P31, AC006157.1, PRKY, ENSG00000289826, GYG2P1, ENSG00000241859, ENSG00000234620
